Disease: diabetic encephalopathy
Species: Saccharomyces cerevisiae S288C
Database: Alliance of Genome Resources disease annotations
Description: A brain disease that is characterized by functional impairment of cognition, cerebral signal conduction, neurotransmission and synaptic plasticity, and underlying structural pathology associated with diabetes.
Identifier: DOID:0050850
Synonyms: diabetic encephalopathies
Parent terms: is a Diabetes Complications; is a brain disease
Evidence codes: IEA electronic annotation

Associated genes (3):
- RIM11 (serine/threonine protein kinase RIM11): marker via orthology, IEA based on Gsk3b (Rno)
- MRK1 (putative serine/threonine protein kinase MRK1): marker via orthology, IEA based on Gsk3b (Rno)
- STE23 (metalloendopeptidase): marker via orthology, IEA based on IDE (Hsa)
